# Ccser1

Organism: Mus musculus
Source: miEAA, miRTarBase mature

microRNAs (2):
- mmu-miR-323-3p
- mmu-miR-3071-5p
